# DNA 5-methylcytosine dioxygenase activity

Organism: Gallus gallus
Source: Gene Ontology annotations
Aspect: molecular function
Evidence codes: IBA biological aspect of ancestor; IEA electronic annotation

Catalysis of the reaction: 5-methylcytosine (5mC) in DNA + 2-oxoglutarate + O2 = 5-hydroxymethylcytosine (5hmC) in DNA + succinate + CO2. This reaction is the first step in the removal of cytosine methylated on position 5 in double-stranded DNA. This activity can iteratively oxidize 5hmC to 5-formylcytosine (5fC) and to 5-carboxylcytosine (5caC).

Genes annotated directly (3):
- TET1 (tet methylcytosine dioxygenase 1): enables, IEA; IBA
- TET2 (tet methylcytosine dioxygenase 2): enables, IEA; IBA
- TET3 (tet methylcytosine dioxygenase 3): enables, IEA; IBA

Identifier: GO:0070579
Parent terms: is a 2-oxoglutarate-dependent dioxygenase activity; is a catalytic activity, acting on DNA
